# RCAN2

Organism: Homo sapiens
Source: Enrichr library BioPlex 2017
Set type: proteins that physically interact with the named protein or belong to its complex
Resource: http://bioplex.hms.harvard.edu/

Genes (17):
CST4, GNB3, IGHA1, CST1, PPP3CB, MUC7, PPP3CA, PPP3CC, DCPH1, CRNN, TFG, GSK3A, PPP3R1, AMY1C, ZG16B, CST2, HSBP1
